Organism: Homo sapiens
Source: Harmonizome dataset PFOCR Pathway Figure Associations 2024
Set type: pathway
Association: protein-pathway associations extracted from figures in published literature
Measurement: association by literature curation

Genes (8):
EBP, CYP27B1, TANK, VDR, STAT3, CD4, SIRT1, NLRP3

Set: PMC10255599__F2
Vitamin D and resveratrol immune response against SARS-CoV-2 infection (Pathway Figure Optical Character Recognition, )
Study: PMC10255599
Link: https://pfocr.wikipathways.org/figures/PMC10255599__F2.html
